skeletal muscle thin filament assembly
Danio rerio, Gene Ontology annotations

The aggregation, arrangement and bonding together of proteins to form the actin-based thin filaments of myofibrils in skeletal muscle.

Identifier: GO:0030240
Parent terms: is a actin filament organization; part of skeletal myofibril assembly
Aspect: biological process
Evidence codes: IBA biological aspect of ancestor; IGI genetic interaction; IMP mutant phenotype

Genes annotated directly (3):
- tcap (titin-cap (telethonin)): involved in, IBA
- lmod3 (leiomodin 3 (fetal)): acts upstream of or within, IMP PMID:25250574
- smyd1a (SET and MYND domain containing 1a): acts upstream of or within, IGI with ZFIN:ZDB-MRPHLNO-060524-9, ZFIN:ZDB-MRPHLNO-140103-2 PMID:24466251
